Disease: primary ovarian insufficiency 17
Species: Rattus norvegicus
Database: Rat Genome Database disease ontology annotations
Description: A primary ovarian insufficiency that is characterized by early cessation of menses after initial menarche, with small ovaries and uterus and that has material basis in homozygous mutation in the XRCC2 gene on chromosome 7q36.
Identifier: DOID:0080874
Synonyms: POF17; premature ovarian failure 17
Parent terms: is a primary ovarian insufficiency
Evidence codes: ISO sequence orthology

Genes annotated directly (1):
- Xrcc2 (X-ray repair cross complementing 2): ISO from OMIM; ISO from ClinVar PMID:25741868
